GO term: photoreceptor cell outer segment organization
Species: Sus scrofa
Database: Gene Ontology annotations
Description: A process that is carried out at the cellular level and results in the assembly, arrangement of constituent parts, or disassembly of the outer segment of a photoreceptor cell, a sensory cell that reacts to the presence of light. The outer segment of the photoreceptor cell contains the light-absorbing materials.
Identifier: GO:0035845
Synonyms: photoreceptor cell outer segment organisation; photoreceptor outer segment organization
Parent terms: is a cellular component organization; part of photoreceptor cell development
Aspect: biological process
Evidence codes: IBA biological aspect of ancestor; IEA electronic annotation

Genes annotated directly (4):
- CDHR1 (cadherin related family member 1): involved in, IEA
- DCLK2 (doublecortin like kinase 2): involved in, IBA
- PCARE (photoreceptor cilium actin regulator): involved in, IBA
- RP1: involved in, IBA; IEA
